HMDB Metabolites of Enzymes
Organism: Homo sapiens
Source: Harmonizome
Biomolecular interactions between metabolites and proteins, such as processing enzymes, curated from literature

Tolcapone: COMT, CYP2C9
Tocainide: CYP1A2, SCN5A
Diphthamide: DPH6
  A quaternary ammonium ion that is the derivative of L-histidine having a 4-amino-4-oxo-3-(trimethylammonio)butyl group at the 2-position of the imidazole ring. (Chemical Entities of Biological Interest Ontology, CHEBI_15949)
Mepenzolate: CHRM1, CHRM3
Aminophylline: ADORA1, ADORA3, CYP1A2, CYP2E1, CYP3A4, PDE3A
Caprylic acid: CPT2, CROT, SLC22A11, SLC22A6, SLC25A20
Desmosterol: DHCR24
  A cholestanoid that is cholesta-5,24-diene substituted by a beta-hydroxy group at position 3. It is an intermediate metabolite obtained during the synthesis of cholesterol. (Chemical Entities of Biological Interest Ontology, CHEBI_17737)
Protriptyline: ABCB1, CYP2D6, SLC6A2, SLC6A4
  An organic tricyclic compound that has formula C19H21N. (Chemical Entities of Biological Interest Ontology, CHEBI_8597)
Allopurinol: AOX1, SLC22A7, XDH
  A bicyclic structure comprising a pyrazole ring fused to a hydroxy-substituted pyrimidine ring. (Chemical Entities of Biological Interest Ontology, CHEBI_40279)
Oseltamivir: ABCC4, CES1, NEU1, NEU2, SLC15A1
3-Hydroxybutyric acid: BDH1, BDH2
  A straight-chain 3-hydroxy monocarboxylic acid comprising a butyric acid core with a single hydroxy substituent in the 3- position; a ketone body whose levels are raised during ketosis, used as an energy source by the brain during fasting in humans. Also used to synthesise biodegradable plastics. (Chemical Entities of Biological Interest Ontology, CHEBI_20067)
D-Dopachrome: DDT
  The D-enantiomer of dopachrome. (Chemical Entities of Biological Interest Ontology, CHEBI_49109)
LysoPE(16:0/0:0): ENPP2
Pralidoxime: ACHE, BCHE
  A pyridinium ion that is 1-methylpyridinium substituted by a (hydroxyimino)methyl group at position 2. (Chemical Entities of Biological Interest Ontology, CHEBI_8354)
Efavirenz: CYP1A2, CYP2B6, CYP2C19, CYP2C9, CYP2D6, CYP3A4
L-Cystathionine: CBS, CTH
  A modified amino acid generated by enzymic means from L-homocysteine and L-serine. (Chemical Entities of Biological Interest Ontology, CHEBI_17482)
Perillic acid: ALDH1A3, ALDH1B1, ALDH2, ALDH3A2, ALDH7A1, ALDH9A1
  A cyclohexenecarboxylic acid that has formula C10H14O2. (Chemical Entities of Biological Interest Ontology, CHEBI_36999)
Calcipotriol: CYP24A1, MPO, VDR
  A seco-cholestane that has formula C27H40O3. (Chemical Entities of Biological Interest Ontology, CHEBI_50749)
Gentian Violet: SLC22A1
Bupivacaine: CYP1A2, CYP2C19, CYP2D6, CYP3A4, PTGER1, SCN10A
  A racemate composed of equimolar amounts of dextrobupivacaine and levobupivacaine. Used (in the form of its hydrochloride hydrate) as a local anaesthetic. (Chemical Entities of Biological Interest Ontology, CHEBI_3215)
Methsuximide: CACNA1G, CYP2C19
LysoPE(0:0/20:1(11Z)): ENPP2
LysoPE(22:6(4Z,7Z,10Z,13Z,16Z,19Z)/0:0): ENPP2
CDP-Ethanolamine: CEPT1, SELENOI, PCYT2
  A phosphoethanolamine consisting of ethanolamine having a cytidine 5'-diphosphate moiety attached to the oxygen. (Chemical Entities of Biological Interest Ontology, CHEBI_16732)
Cyanide: MPST, TST, TSTD1
  A pseudohalide anion that is the conjugate base of hydrogen cyanide. (Chemical Entities of Biological Interest Ontology, CHEBI_17514)
Aceprometazine: HRH1
Estrone-3,4-quinone: GSTT2
Exemestane: CYP19A1, CYP3A4
  A 17-oxo steroid that is androsta-1,4-diene-3,17-dione in which the hydrogens at position 6 are replaced by a double bond to a methylene group. A selective inhibitor of the aromatase (oestrogen synthase) system, it is used in the treatment of advanced breast cancer. (Chemical Entities of Biological Interest Ontology, CHEBI_4953)
Hydrocodone: CYP2D6, CYP3A4, OPRD1, OPRM1
  An organic heteropentacyclic compound that has formula C18H21NO3. (Chemical Entities of Biological Interest Ontology, CHEBI_5779)
Enoxacin: CYP1A2, TOP2A
